Organism: Homo sapiens
Source: Probes & Drugs

Targets (14):
- CHRM4 (cholinergic receptor muscarinic 4): neutral; biochemical pActivity 5.7
- CHRM1 (cholinergic receptor muscarinic 1): allosteric modulator; biochemical pActivity 5.8
- PRKCG (protein kinase C gamma): biochemical pActivity 8.4
- PRKCA (protein kinase C alpha): biochemical pActivity 8.4
- PRKCD (protein kinase C delta): biochemical pActivity 8.4
- PRKG1 (protein kinase cGMP-dependent 1): biochemical pActivity 5.32
- PRKCZ (protein kinase C zeta): biochemical pActivity 8.4
- MYLK (myosin light chain kinase): biochemical pActivity 6.92
- PRKCH (protein kinase C eta): biochemical pActivity 8.4
- CHRM2 (cholinergic receptor muscarinic 2): allosteric modulator; biochemical pActivity 5.0
- CHRM3 (cholinergic receptor muscarinic 3): allosteric modulator; biochemical pActivity 5.1
- PRKCE (protein kinase C epsilon): biochemical pActivity 8.4
- PRKCQ (protein kinase C theta): biochemical pActivity 8.4
- PRKCB (protein kinase C beta): biochemical pActivity 8.4

Compound: Go7874
